# mitochondrial DNA replication

Organism: Bos taurus
Source: Gene Ontology annotations
Aspect: biological process
Evidence codes: IBA biological aspect of ancestor; IEA electronic annotation; ISS sequence or structural similarity

The process in which new strands of DNA are synthesized in the mitochondrion.

Genes annotated directly (6):
- DNA2 (DNA replication helicase/nuclease 2): involved in, IEA
- POLG (DNA polymerase gamma, catalytic subunit): involved in, IEA; IBA
- POLG2 (DNA polymerase gamma 2, accessory subunit): involved in, IEA; IBA
- PRIMPOL (primase and DNA directed polymerase): involved in, ISS; IBA
- RRM1 (ribonucleotide reductase catalytic subunit M1): involved in, IEA
- TWNK (twinkle mtDNA helicase): involved in, IEA

Identifier: GO:0006264
Synonyms: mtDNA replication; replication of mitochondrial DNA
Parent terms: is a DNA-templated DNA replication; is a mitochondrial DNA metabolic process
